(R)-CC-10004
Homo sapiens, Probes & Drugs

Targets (4):
- PDE4A (phosphodiesterase 4A): biochemical pActivity 6.21
- PDE4B (phosphodiesterase 4B): biochemical pActivity 6.21
- PDE4C (phosphodiesterase 4C): biochemical pActivity 6.21
- PDE4D (phosphodiesterase 4D): biochemical pActivity 6.21
